Organism: Homo sapiens
Source: miEAA, Cellular miRNAome Highly expressed mature

microRNAs (15):
hsa-let-7a-5p, hsa-let-7f-5p, hsa-miR-100-5p, hsa-miR-10a-5p, hsa-miR-10b-5p, hsa-miR-126-3p, hsa-miR-126-5p, hsa-miR-181a-5p, hsa-miR-21-5p, hsa-miR-22-3p, hsa-miR-222-3p, hsa-miR-26a-5p, hsa-miR-27a-3p, hsa-miR-30a-5p, hsa-miR-92a-3p

microRNA set: Highly expressed in Endothelial cell microvascular
